Organism: Mus musculus
Source: Alliance of Genome Resources disease annotations
Evidence codes: IEA electronic annotation; TAS traceable author statement

Associated genes (1):
- Lbr (lamin B receptor): implicated, TAS (Lbr<ic-J>) PMID:17403717 | implicated via orthology, IEA based on LBR (Hsa)

Disease: Pelger-Huet anomaly
A hematopoietic system disease characterized by white blood cells with unusually shaped nuclei that has material basis in heterozygous mutation in LBR on chromosome 1q42.12.
Identifier: DOID:9631
Synonyms: ovoid neutrophil nuclei, developmental delay, epilepsy and skeletal abnormalities; Pelger-Huet nuclear anomaly; Pelger-Huët anomaly; Pelger-Huët nuclear anomaly; PHA; pseudo Pelger-Huet anomaly
Parent terms: is a autosomal dominant disease; is a leukocyte disease
